GO2001238 positive regulation of extrinsic apoptotic signaling pathway
Homo sapiens, miEAA, miRWalk GO mature

microRNAs (31):
hsa-let-7b-5p, hsa-miR-1-3p, hsa-miR-103a-3p, hsa-miR-124-3p, hsa-miR-146a-5p, hsa-miR-149-5p, hsa-miR-155-5p, hsa-miR-15b-5p, hsa-miR-16-5p, hsa-miR-17-5p, hsa-miR-181b-5p, hsa-miR-182-5p, hsa-miR-193b-3p, hsa-miR-197-3p, hsa-miR-199a-5p, hsa-miR-215-5p, hsa-miR-221-3p, hsa-miR-222-3p, hsa-miR-26b-5p, hsa-miR-27a-3p, hsa-miR-320a-3p, hsa-miR-335-5p, hsa-miR-34b-5p, hsa-miR-34c-5p, hsa-miR-378a-3p,
hsa-miR-423-3p, hsa-miR-484, hsa-miR-500a-3p, hsa-miR-7-5p, hsa-miR-92a-3p, hsa-miR-98-5p
